Phenotype: Hypertriglyceridemia
Organism: Homo sapiens
Source: Human Phenotype Ontology gene annotations
The concentration of triglyceride in the blood circulation is above the upper limit of normal.
Identifier: HP:0002155
Synonyms: Elevated triglyceride concentration; Elevated triglyceride level; Elevated triglyceride level in blood; Increased circulating Tg levels; Increased plasma Tg levels; Increased plasma triglycerides
Parent terms: is a Hyperlipidemia
Child terms with annotated genes: Lactescent serum (1)

Genes with this phenotype in their diseases (133):
- PLIN1 (perilipin 1): PLIN1-related familial partial lipodystrophy (OMIM:613877, 3/3); PLIN1-related familial partial lipodystrophy (ORPHA:280356, obligate)
- NPAP1 (nuclear pore associated protein 1): Prader-Willi syndrome (OMIM:176270, 10/66)
- BBS4 (Bardet-Biedl syndrome 4): Bardet-Biedl syndrome (ORPHA:110, frequent)
- BBS10 (Bardet-Biedl syndrome 10): Bardet-Biedl syndrome (ORPHA:110, frequent)
- LMNA (lamin A/C): familial partial lipodystrophy, Dunnigan type (OMIM:151660, 79/118); Emery-Dreifuss muscular dystrophy 3, autosomal recessive (OMIM:616516, occasional); Atypical Werner syndrome (ORPHA:79474, very frequent); 5 more
- NOTCH3 (notch receptor 3): familial partial lipodystrophy type 1 (OMIM:608600)
- LMF1 (lipase maturation factor 1): lipase deficiency, combined (OMIM:246650, 1/1)
- ABCA1 (ATP binding cassette subfamily A member 1): Tangier disease (OMIM:205400); Tangier disease (ORPHA:31150, very frequent)
- POLR3A (RNA polymerase III subunit A): Wiedemann-Rautenstrauch syndrome (OMIM:264090, occasional); Wiedemann-Rautenstrauch syndrome (ORPHA:3455, frequent)
- MKRN3-AS1 (MKRN3 antisense RNA 1): Prader-Willi syndrome (OMIM:176270, 10/66)
- WDPCP (WD repeat containing planar cell polarity effector): Bardet-Biedl syndrome (ORPHA:110, frequent)
- SCLT1 (sodium channel and clathrin linker 1): Bardet-Biedl syndrome (ORPHA:110, frequent)
- PPARG (peroxisome proliferator activated receptor gamma): PPARG-related familial partial lipodystrophy (ORPHA:79083, very frequent); PPARG-related familial partial lipodystrophy (OMIM:604367, 3/3)
- YARS1 (tyrosyl-tRNA synthetase 1): neurologic, endocrine, and pancreatic disease, multisystem, infantile-onset 2 (OMIM:619418, 2/2)
- ADRA2A (adrenoceptor alpha 2A): lipodystrophy, familial partial, type 8 (OMIM:620679, 3/3)
- ALMS1 (ALMS1 centrosome and basal body associated protein): Alstrom syndrome (OMIM:203800); Alström syndrome (ORPHA:64, very frequent)
- SNORD115-1 (small nucleolar RNA, C/D box 115-1): Prader-Willi syndrome (OMIM:176270, 10/66)
- ARL6 (ARF like GTPase 6): Bardet-Biedl syndrome (ORPHA:110, frequent)
- MKKS (MKKS centrosomal shuttling protein): Bardet-Biedl syndrome (ORPHA:110, frequent)
- EMD (emerin): X-linked Emery-Dreifuss muscular dystrophy (ORPHA:98863, frequent)
- PCYT1A (phosphate cytidylyltransferase 1A, choline): Congenital Generalized Lipodystrophy Type 5 (OMIM:620680, 2/2)
- PYGL (glycogen phosphorylase L): glycogen storage disease VI (OMIM:232700)
- PRF1 (perforin 1): Familial hemophagocytic lymphohistiocytosis (ORPHA:540, frequent); familial hemophagocytic lymphohistiocytosis 2 (OMIM:603553, 81/103)
- IFT27 (intraflagellar transport 27): Bardet-Biedl syndrome (ORPHA:110, frequent)
- LIPC (lipase C, hepatic type): hyperlipidemia due to hepatic triglyceride lipase deficiency (OMIM:614025, 3/3); Hyperlipidemia due to hepatic triacylglycerol lipase deficiency (ORPHA:140905, obligate)
- EXTL3 (exostosin like glycosyltransferase 3): immunoskeletal dysplasia with neurodevelopmental abnormalities (OMIM:617425, 1/3)
- SMPD1 (sphingomyelin phosphodiesterase 1): Chronic visceral acid sphingomyelinase deficiency (ORPHA:77293, frequent); Chronic neurovisceral acid sphingomyelinase deficiency (ORPHA:618891, occasional); Niemann-Pick disease type B (OMIM:607616, 24/29)
- BSCL2 (BSCL2 lipid droplet biogenesis associated, seipin): Progressive encephalopathy-severe neurodegeneration-lipodystrophy syndrome (ORPHA:363400, frequent); severe neurodegenerative syndrome with lipodystrophy (OMIM:615924, occasional); congenital generalized lipodystrophy type 2 (OMIM:269700, 2/4)
- BBS9 (Bardet-Biedl syndrome 9): Bardet-Biedl syndrome (ORPHA:110, frequent)
- ADCY3 (adenylate cyclase 3): body mass index quantitative trait locus 19 (OMIM:617885, 1/3)
- XRCC4 (X-ray repair cross complementing 4): Microcephalic primordial dwarfism-insulin resistance syndrome (ORPHA:436182, very frequent)
- APOA5 (apolipoprotein A5): hypertriglyceridemia 1 (OMIM:145750)
- RSPO1 (R-spondin 1): palmoplantar keratoderma-XX sex reversal-predisposition to squamous cell carcinoma syndrome (OMIM:610644)
- GUK1 (guanylate kinase 1): mitochondrial DNA depletion syndrome-21 (OMIM:621071, 2/4)
- APOC2 (apolipoprotein C2): familial apolipoprotein C-II deficiency (OMIM:207750, 12/12)
- BBS2 (Bardet-Biedl syndrome 2): Bardet-Biedl syndrome (ORPHA:110, frequent)
- SLC19A1 (solute carrier family 19 member 1): immunodeficiency 114 (OMIM:620603, 1/1)
- LRP6 (LDL receptor related protein 6): coronary artery disease, autosomal dominant 2 (OMIM:610947)
- PHKB (phosphorylase kinase regulatory subunit beta): Glycogen storage disease due to liver and muscle phosphorylase kinase deficiency (ORPHA:79240, very frequent)
- FECH (ferrochelatase): protoporphyria, erythropoietic, 1 (OMIM:177000)
- CAV1 (caveolin 1): congenital generalized lipodystrophy type 3 (OMIM:612526); partial lipodystrophy, congenital cataracts, and neurodegeneration syndrome (OMIM:606721, 3/3)
- BBIP1 (BBSome interacting protein 1): Bardet-Biedl syndrome (ORPHA:110, frequent)
- RC3H1 (ring finger and CCCH-type domains 1): hemophagocytic lymphohistiocytosis, familial, 6 (OMIM:618998, 1/1)
- HAVCR2 (hepatitis A virus cellular receptor 2): subcutaneous panniculitis-like T-cell lymphoma (OMIM:618398)
- SYNE1 (spectrin repeat containing nuclear envelope protein 1): Autosomal dominant Emery-Dreifuss muscular dystrophy (ORPHA:98853, frequent)
- LYST (lysosomal trafficking regulator): Chédiak-Higashi syndrome (ORPHA:167, occasional)
- BBS5 (Bardet-Biedl syndrome 5): Bardet-Biedl syndrome (ORPHA:110, frequent)
- RBSN (rabenosyn, RAB effector): congenital myelofibrosis with anemia, neutropenia, developmental delay, and ocular abnormalities (OMIM:620939, 3/3); Kariminejad neurodevelopmental syndrome (OMIM:620937, 1/1)
- SLC7A7 (solute carrier family 7 member 7): Lysinuric protein intolerance (ORPHA:470, frequent)
- STX11 (syntaxin 11): Familial hemophagocytic lymphohistiocytosis (ORPHA:540, frequent); familial hemophagocytic lymphohistiocytosis 4 (OMIM:603552, 31/31)
- PNPLA2 (patatin like domain 2, triacylglycerol lipase): neutral lipid storage myopathy (OMIM:610717, occasional); Neutral lipid storage disease with myopathy (ORPHA:98908, frequent)
- SNHG14 (small nucleolar RNA host gene 14): Prader-Willi syndrome (OMIM:176270, 10/66)
- SUPT7L (SPT7 like, STAGA complex subunit gamma): FISCHER-ZIRNSAK PROGEROID SYNDROME (OMIM:621130, 1/1)
- TBCK (TBC1 domain containing kinase): hypotonia, infantile, with psychomotor retardation and characteristic facies 3 (OMIM:616900, 3/6)
- SGPL1 (sphingosine-1-phosphate lyase 1): nephrotic syndrome 14 (OMIM:617575)
- CIDEC (cell death inducing DFFA like effector c): CIDEC-related familial partial lipodystrophy (OMIM:615238, 1/1); CIDEC-related familial partial lipodystrophy (ORPHA:435651, very frequent)
- HERC2 (HECT and RLD domain containing E3 ubiquitin protein ligase 2): Prader-Willi syndrome (OMIM:176270, 10/66)
- MAGEL2 (MAGE family member L2): Prader-Willi syndrome (OMIM:176270, 10/66)
- LEP (leptin): Obesity due to congenital leptin deficiency (ORPHA:66628, frequent)
- MKS1 (MKS transition zone complex subunit 1): Bardet-Biedl syndrome (ORPHA:110, frequent)
- PIGH (phosphatidylinositol glycan anchor biosynthesis class H): glycosylphosphatidylinositol biosynthesis defect 17 (OMIM:618010, 1/2)
- IFT172 (intraflagellar transport 172): Bardet-Biedl syndrome (ORPHA:110, frequent)
- AGL (amylo-alpha-1,6-glucosidase and 4-alpha-glucanotransferase): Glycogen storage disease due to glycogen debranching enzyme deficiency (ORPHA:366, very frequent)
- SLC37A4 (solute carrier family 37 member 4): Glycogen storage disease due to glucose-6-phosphatase deficiency type Ib (ORPHA:79259, very frequent)
- FHL1 (four and a half LIM domains 1): X-linked Emery-Dreifuss muscular dystrophy (ORPHA:98863, frequent)
- FARSA (phenylalanyl-tRNA synthetase subunit alpha): Rajab interstitial lung disease with brain calcifications 2 (OMIM:619013, 1/1)
- AGPAT2 (1-acylglycerol-3-phosphate O-acyltransferase 2): congenital generalized lipodystrophy type 1 (OMIM:608594)
- GK (glycerol kinase): inborn glycerol kinase deficiency (OMIM:307030)
- SLC2A2 (solute carrier family 2 member 2): Fanconi-Bickel syndrome (ORPHA:2088, occasional)
- SYNE2 (spectrin repeat containing nuclear envelope protein 2): Autosomal dominant Emery-Dreifuss muscular dystrophy (ORPHA:98853, frequent)
- PLAAT3 (phospholipase A and acyltransferase 3): lipodystrophy, familial partial, type 9 (OMIM:620683, 5/7)
- TRIM32 (tripartite motif containing 32): Bardet-Biedl syndrome (ORPHA:110, frequent)
- PIGT (phosphatidylinositol glycan anchor biosynthesis class T): Intellectual disability-seizures-hypophosphatasia-ophthalmic-skeletal anomalies syndrome (ORPHA:369837, occasional)
- TTC8 (tetratricopeptide repeat domain 8): Bardet-Biedl syndrome (ORPHA:110, frequent)
- ABHD5 (abhydrolase domain containing 5, lysophosphatidic acid acyltransferase): Neutral lipid storage disease with ichthyosis (ORPHA:98907, frequent)
- NPHP1 (nephrocystin 1): Bardet-Biedl syndrome (ORPHA:110, frequent)
- UNC13D (unc-13 homolog D): familial hemophagocytic lymphohistiocytosis 3 (OMIM:608898); Familial hemophagocytic lymphohistiocytosis (ORPHA:540, frequent)
- ASL (argininosuccinate lyase): Argininosuccinic aciduria (ORPHA:23, occasional)
- BBS12 (Bardet-Biedl syndrome 12): Bardet-Biedl syndrome (ORPHA:110, frequent)
- TMEM43 (transmembrane protein 43): Autosomal dominant Emery-Dreifuss muscular dystrophy (ORPHA:98853, frequent)
- PHKG2 (phosphorylase kinase catalytic subunit gamma 2): glycogen storage disease IXc (OMIM:613027, 3/5); Glycogen storage disease due to liver phosphorylase kinase deficiency (ORPHA:264580, frequent)
- AEBP1 (AE binding protein 1): Classical-like Ehlers-Danlos syndrome type 2 (ORPHA:536532, occasional)
- APOE (apolipoprotein E): Dysbetalipoproteinemia (ORPHA:412, very frequent); hyperlipoproteinemia type 3 (OMIM:617347)
- LEPR (leptin receptor): Obesity due to leptin receptor gene deficiency (ORPHA:179494, frequent)
- GPD1 (glycerol-3-phosphate dehydrogenase 1): transient infantile hypertriglyceridemia and hepatosteatosis (OMIM:614480, 10/10)
- LCAT (lecithin-cholesterol acyltransferase): Norum disease (OMIM:245900); fish eye disease (OMIM:136120)
- MC4R (melanocortin 4 receptor): Obesity due to melanocortin 4 receptor deficiency (ORPHA:71529, occasional)
- POLD1 (DNA polymerase delta 1, catalytic subunit): mandibular hypoplasia-deafness-progeroid syndrome (OMIM:615381, 3/4)
- SDCCAG8 (SHH signaling and ciliogenesis regulator SDCCAG8): Bardet-Biedl syndrome (ORPHA:110, frequent)
- PSMB4 (proteasome 20S subunit beta 4): proteasome-associated autoinflammatory syndrome 3 (OMIM:617591)
- SLC29A3 (solute carrier family 29 member 3): H syndrome (ORPHA:168569, occasional)
- PLVAP (plasmalemma vesicle associated protein): diarrhea 10, protein-losing enteropathy type (OMIM:618183, 1/1)
- GPIHBP1 (glycosylphosphatidylinositol anchored high density lipoprotein binding protein 1): hyperlipoproteinemia, type 1D (OMIM:615947, 3/3)
- LIPE (lipase E, hormone sensitive type): LIPE-related familial partial lipodystrophy (ORPHA:435660, very frequent)
- LZTFL1 (leucine zipper transcription factor like 1): Bardet-Biedl syndrome (ORPHA:110, frequent)
- DEF6 (DEF6 guanine nucleotide exchange factor): immunodeficiency 87 and autoimmunity (OMIM:619573, 1/3)
- PIK3CG (phosphatidylinositol-4,5-bisphosphate 3-kinase catalytic subunit gamma): immunodeficiency 97 with autoinflammation (OMIM:619802, 1/1)
- IFT74 (intraflagellar transport 74): Bardet-Biedl syndrome (ORPHA:110, frequent)
- WRN (WRN RecQ like helicase): Werner syndrome (OMIM:277700, 2/2)
- LIPA (lipase A, lysosomal acid type): lysosomal acid lipase deficiency (OMIM:278000, 4/6); Cholesteryl ester storage disease (ORPHA:75234, frequent)
- CYP7A1 (cytochrome P450 family 7 subfamily A member 1): Hypercholesterolemia due to cholesterol 7alpha-hydroxylase deficiency (ORPHA:209902, very frequent)
- DYRK1B (dual specificity tyrosine phosphorylation regulated kinase 1B): abdominal obesity-metabolic syndrome 3 (OMIM:615812, 5/27)
- LDLRAP1 (low density lipoprotein receptor adaptor protein 1): hypercholesterolemia, familial, 4 (OMIM:603813, 3/3)
- RAI1 (retinoic acid induced 1): Smith-Magenis syndrome (ORPHA:819, frequent); Smith-Magenis syndrome (OMIM:182290, frequent)
- CFAP418 (cilia and flagella associated protein 418): Bardet-Biedl syndrome (ORPHA:110, frequent)
- SCAPER (S-phase cyclin A associated protein in the ER): Bardet-Biedl syndrome (ORPHA:110, frequent)
- CELA2A (chymotrypsin like elastase 2A): abdominal obesity-metabolic syndrome 4 (OMIM:618620, 10/17)
- MTX2 (metaxin 2): mandibuloacral dysplasia progeroid syndrome (OMIM:619127, 1/7)
- SLC25A13 (solute carrier family 25 member 13): neonatal intrahepatic cholestasis due to citrin deficiency (OMIM:605814); citrullinemia, type II, adult-onset (OMIM:603471); Neonatal intrahepatic cholestasis due to citrin deficiency (ORPHA:247598, very frequent); 1 more
- AK2 (adenylate kinase 2): reticular dysgenesis (OMIM:267500, 1/1)
- PWRN1 (Prader-Willi region non-protein coding RNA 1): Prader-Willi syndrome (OMIM:176270, 10/66)
- CEP19 (centrosomal protein 19): obesity due to CEP19 deficiency (OMIM:615703, 4/11); Bardet-Biedl syndrome (ORPHA:110, frequent)
- SNORD116-1 (small nucleolar RNA, C/D box 116-1): Prader-Willi syndrome (OMIM:176270, 10/66)
- PWAR1 (Prader Willi/Angelman region RNA 1): Prader-Willi syndrome (OMIM:176270, 10/66)
- GPR101 (G protein-coupled receptor 101): Acromegaly (ORPHA:963, occasional)
- TTPA (alpha tocopherol transfer protein): familial isolated deficiency of vitamin E (OMIM:277460)
- CREB3L3 (cAMP responsive element binding protein 3 like 3): hypertriglyceridemia 2 (OMIM:619324, 2/2)
- AIP (AHR interacting HSP90 co-chaperone): Acromegaly (ORPHA:963, occasional)
- STXBP2 (syntaxin binding protein 2): Familial hemophagocytic lymphohistiocytosis (ORPHA:540, frequent); familial hemophagocytic lymphohistiocytosis 5 (OMIM:613101)
- XIAP (X-linked inhibitor of apoptosis): X-linked lymphoproliferative disease due to XIAP deficiency (OMIM:300635, 7/8)
- MKRN3 (makorin ring finger protein 3): Prader-Willi syndrome (OMIM:176270, 10/66)
- CAVIN1 (caveolae associated protein 1): congenital generalized lipodystrophy type 4 (OMIM:613327, 2/5)
- PHKA2 (phosphorylase kinase regulatory subunit alpha 2): Glycogen storage disease due to liver phosphorylase kinase deficiency (ORPHA:264580, frequent); glycogen storage disease IXa1 (OMIM:306000)
- TNFRSF9 (TNF receptor superfamily member 9): immunodeficiency 109 with lymphoproliferation (OMIM:620282, 1/2)
- PSMB8 (proteasome 20S subunit beta 8): proteasome-associated autoinflammatory syndrome 1 (OMIM:256040, 6/21)
- BBS1 (Bardet-Biedl syndrome 1): Bardet-Biedl syndrome (ORPHA:110, frequent)
- JAG1 (jagged canonical Notch ligand 1): Alagille syndrome due to a JAG1 point mutation (OMIM:118450)
- CEP290 (centrosomal protein 290): Bardet-Biedl syndrome (ORPHA:110, frequent)
- BBS7 (Bardet-Biedl syndrome 7): Bardet-Biedl syndrome (ORPHA:110, frequent)
- MCM10 (minichromosome maintenance 10 replication initiation factor): immunodeficiency 80 with or without congenital cardiomyopathy (OMIM:619313, 1/1)
- AKT2 (AKT serine/threonine kinase 2): AKT2-related familial partial lipodystrophy (ORPHA:79085, very frequent)
- SAR1B (secretion associated Ras related GTPase 1B): Chylomicron retention disease (ORPHA:71)
- NSMCE2 (NSE2 SUMO ligase component of SMC5/6 complex): Seckel syndrome 10 (OMIM:617253, 2/2); Microcephalic primordial dwarfism-insulin resistance syndrome (ORPHA:436182, very frequent)

Genes in whose patients this phenotype was looked for and not seen (4):
- ABCA1 : hypoalphalipoproteinemia, primary, 1 (OMIM:604091, 0/7)
- APOA2 (apolipoprotein A2): (OMIM:621417, 0/2)
- APOB (apolipoprotein B): familial hypobetalipoproteinemia 1 (OMIM:615558, 0/1)
- NEUROG3 (neurogenin 3): congenital malabsorptive diarrhea 4 (OMIM:610370, 0/3)

Further genes annotated to more specific terms (1):
LPL
